Transcription factor: JMJD6 (jumonji domain containing 6, arginine demethylase and lysine hydroxylase) (part 2 of 4)
Species: Homo sapiens
Database: TFLink, small- and large-scale evidence

Targets, continued:
EEIG1, EEIG2, EEPD1, EFCAB11, EFCAB12, EFCAB14, EFCAB5, EFCAB6, EFCAB7, EFCC1, EFEMP1, EFEMP2, EFHB, EFHC1, EFHD1, EFHD2, EFL1, EFNA1, EFNA2, EFNA3, EFNA4, EFNA5, EFNB1, EFNB2, EFNB3,
EFR3A, EFR3B, EFS, EFTUD2, EGF, EGFL7, EGFR, EGLN2, EGLN3, EGR1, EGR2, EGR3, EHBP1, EHBP1L1, EHD1, EHD2, EHD3, EHD4, EHF, EHHADH, EHMT1, EHMT2, EI24, EID1, EID2,
EID2B, EIF1, EIF1AD, EIF1AX, EIF1B, EIF2A, EIF2AK1, EIF2AK2, EIF2AK3, EIF2AK4, EIF2B1, EIF2B2, EIF2B3, EIF2B4, EIF2B5, EIF2D, EIF2S1, EIF2S3, EIF3A, EIF3B, EIF3D, EIF3E, EIF3F, EIF3G, EIF3H,
EIF3I, EIF3J, EIF3K, EIF3L, EIF3M, EIF4A1, EIF4A2, EIF4A3, EIF4E, EIF4E1B, EIF4E2, EIF4E3, EIF4EBP1, EIF4EBP2, EIF4EBP3, EIF4ENIF1, EIF4G1, EIF4G2, EIF4G3, EIF4H, EIF5, EIF5A, EIF5A2, EIF5B, EIF6,
EIPR1, ELAC1, ELAC2, ELANE, ELAPOR1, ELAPOR2, ELAVL1, ELAVL3, ELAVL4, ELF1, ELF2, ELF3, ELFN2, ELK1, ELK4, ELL, ELL3, ELMO1, ELMO2, ELMO3, ELMOD1, ELMOD2, ELMOD3, ELN, ELOA,
ELOB, ELOC, ELOF1, ELOVL1, ELOVL2, ELOVL3, ELOVL5, ELOVL6, ELOVL7, ELP1, ELP2, ELP3, ELP4, ELP5, ELP6, EMC1, EMC10, EMC3, EMC4, EMC6, EMC7, EMC8, EMC9, EMD, EME1,
EME2, EMG1, EMILIN1, EML1, EML2, EML3, EML4, EML5, EML6, EMP1, EMP2, EMP3, EMSY, EMX1, EMX2, EN2, ENAH, ENC1, ENDOD1, ENDOG, ENDOV, ENGASE, ENKD1, ENKUR, ENO1,
ENO2, ENO3, ENOPH1, ENOSF1, ENOX1, ENOX2, ENPP2, ENPP3, ENSA, ENTPD2, ENTPD4, ENTPD5, ENTPD6, ENTPD7, ENTPD8, ENTR1, ENTREP3, ENY2, EOGT, EOLA1, EOLA2, EP300, EP400, EP400P1, EPAS1,
EPB41L1, EPB41L2, EPB41L4A, EPB41L4B, EPB41L5, EPC1, EPC2, EPCAM, EPCIP, EPDR1, EPG5, EPHA10, EPHA2, EPHA3, EPHA5, EPHA6, EPHA8, EPHB1, EPHB2, EPHB3, EPHB4, EPHB6, EPHX1, EPHX4, EPM2A,
EPM2AIP1, EPN1, EPOR, EPRS1, EPS15, EPS15L1, EPS8, EPS8L1, EPS8L2, ERAL1, ERAP1, ERAP2, ERBB2, ERBB3, ERBB4, ERBIN, ERC1, ERCC1, ERCC2, ERCC3, ERCC5, ERCC6, ERCC6L, ERCC6L2, ERCC8,
ERF, ERFE, ERG28, ERGIC1, ERGIC2, ERGIC3, ERH, ERI1, ERI2, ERI3, ERICH1, ERICH6, ERICH6B, ERLEC1, ERLIN1, ERLIN2, ERMAP, ERMARD, ERMN, ERMP1, ERN1, ERO1A, ERO1B, ERP29, ERP44,
ERRFI1, ERV3-1, ESAM, ESCO1, ESD, ESF1, ESPL1, ESPN, ESR1, ESR2, ESRP2, ESRRA, ESS2, ESYT1, ESYT2, ETF1, ETFA, ETFB, ETFBKMT, ETFDH, ETFRF1, ETHE1, ETNK1, ETNK2, ETS1,
ETS2, ETV1, ETV2, ETV3, ETV4, ETV5, ETV6, ETV7, EVA1C, EVI5, EVL, EVX1, EWSR1, EXD1, EXD2, EXD3, EXO1, EXO5, EXOC1, EXOC2, EXOC3, EXOC3L1, EXOC4, EXOC5, EXOC6,
EXOC7, EXOC8, EXOG, EXOSC1, EXOSC2, EXOSC3, EXOSC4, EXOSC5, EXOSC6, EXOSC7, EXOSC8, EXOSC9, EXT1, EXT2, EXTL2, EXTL3, EYA4, EZH1, EZH2, EZR, F12, F2R, F3, F5, F7,
F8, FA2H, FAABTP, FAAH, FAAP100, FAAP20, FAAP24, FABP3, FABP7, FADS1, FADS2, FADS3, FAF1, FAF2, FAHD1, FAHD2A, FAIM, FAM110A, FAM111A, FAM111B, FAM114A2, FAM117A, FAM117B, FAM120A, FAM120AOS,
FAM120B, FAM120C, FAM131A, FAM131B, FAM133B, FAM135A, FAM13A, FAM13B, FAM13C, FAM149A, FAM151B, FAM156A, FAM161A, FAM161B, FAM162A, FAM167A, FAM168A, FAM168B, FAM169A, FAM171A1, FAM171A2, FAM171B, FAM174A, FAM174B, FAM174C,
FAM177A1, FAM177B, FAM181B, FAM182B, FAM184A, FAM185A, FAM187A, FAM193A, FAM193B, FAM199X, FAM204A, FAM20B, FAM20C, FAM216A, FAM217B, FAM219A, FAM219B, FAM220A, FAM221A, FAM221B, FAM222A, FAM222B, FAM227A, FAM227B, FAM228B,
FAM229B, FAM241B, FAM3A, FAM3C, FAM43A, FAM47E, FAM50B, FAM53A, FAM53B, FAM53C, FAM76A, FAM76B, FAM78A, FAM78B, FAM81A, FAM89A, FAM91A1, FAN1, FANCA, FANCB, FANCC, FANCD2, FANCE, FANCG, FANCI,
FANCL, FANCM, FANK1, FAR1, FARP1, FARP2, FARS2, FARSA, FARSB, FAS, FASN, FASTK, FASTKD2, FASTKD3, FASTKD4, FASTKD5, FAT1, FAT4, FAU, FAXC, FBF1, FBH1, FBL, FBLN1, FBLN7,
FBRS, FBRSL1, FBXL12, FBXL13, FBXL14, FBXL16, FBXL17, FBXL18, FBXL19, FBXL2, FBXL20, FBXL3, FBXL5, FBXL6, FBXL7, FBXL8, FBXL9P, FBXO11, FBXO15, FBXO16, FBXO17, FBXO2, FBXO21, FBXO22, FBXO24,
FBXO25, FBXO27, FBXO28, FBXO3, FBXO30, FBXO31, FBXO32, FBXO33, FBXO34, FBXO36, FBXO38, FBXO4, FBXO41, FBXO42, FBXO43, FBXO45, FBXO48, FBXO5, FBXO6, FBXO7, FBXO8, FBXO9, FBXW11, FBXW2, FBXW4,
FBXW5, FBXW7, FBXW8, FBXW9, FCF1, FCGRT, FCHO2, FCHSD2, FCMR, FCSK, FDFT1, FDPS, FDX2, FDXACB1, FDXR, FECH, FEM1A, FEM1B, FEN1, FER, FERMT1, FERMT2, FERMT3, FERRY3, FEZ1,
FEZ2, FGD4, FGD6, FGF1, FGF11, FGF12, FGF13, FGF18, FGF19, FGF2, FGF22, FGF3, FGF7, FGF8, FGF9, FGFBP2, FGFBP3, FGFR1, FGFR1OP2, FGFR2, FGFR3, FGFR4, FGFRL1, FGGY, FH,
FHAD1, FHIP1B, FHIP2A, FHL1, FHL2, FHL3, FHOD1, FHOD3, FIBCD1, FIBP, FICD, FIGN, FILIP1L, FIMP1, FIP1L1, FIRRM, FIS1, FITM2, FIZ1, FJX1, FKBP10, FKBP14, FKBP15, FKBP1A, FKBP1B,
FKBP2, FKBP3, FKBP4, FKBP5, FKBP7, FKBP8, FKBP9, FKBPL, FKRP, FKTN, FLAD1, FLCN, FLI1, FLII, FLNA, FLNB, FLOT1, FLOT2, FLRT3, FLT3, FLT3LG, FLT4, FLVCR1, FLVCR2, FLYWCH1,
FLYWCH2, FMC1, FMN1, FMNL2, FMNL3, FMO4, FMO5, FN1, FN3K, FNBP1, FNBP1L, FNBP4, FNDC3A, FNDC3B, FNDC4, FNDC5, FNDC8, FNIP1, FNIP2, FNTA, FNTB, FOCAD, FOLH1, FOS, FOSB,
FOSL2, FOXB1, FOXC1, FOXD1, FOXD3, FOXF1, FOXI3, FOXJ1, FOXJ2, FOXJ3, FOXK1, FOXK2, FOXL1, FOXL2NB, FOXM1, FOXN3, FOXN4, FOXO1, FOXO3, FOXO6, FOXP1, FOXP4, FOXRED1, FOXRED2, FOXS1,
FPGS, FPGT, FRA10AC1, FRAS1, FRAT1, FRAT2, FREM2, FRG1, FRMD3, FRMD4B, FRMD5, FRMD6, FRMD8, FRS2, FRS3, FRY, FRYL, FSAF1, FSCN1, FSD1L, FSIP1, FST, FSTL1, FSTL3, FTCD,
FTCDNL1, FTH1, FTL, FTO, FTSJ1, FTSJ3, FUBP1, FUBP3, FUCA1, FUCA2, FUNDC1, FURIN, FUS, FUT8, FUZ, FXN, FXR1, FXR2, FXYD5, FXYD6, FYB2, FYN, FYRD1, FYTTD1, FZD1,
FZD2, FZD4, FZD5, FZD7, FZD8, FZD9, FZR1, G2E3, G3BP1, G3BP2, G6PC3, G6PD, GAA, GAB1, GAB2, GABARAP, GABARAPL1, GABBR1, GABBR2, GABPA, GABPB1, GABPB2, GABRA2, GABRD, GAD1,
GADD45A, GADD45B, GADD45G, GAK, GAL3ST4, GALE, GALK1, GALK2, GALNS, GALNT1, GALNT10, GALNT11, GALNT12, GALNT13, GALNT16, GALNT18, GALNT4, GALT, GAMT, GAN, GANC, GAP43, GAPDH, GAPVD1, GAR1,
GAREM1, GARIN5A, GARNL3, GARRE1, GARS1, GART, GAS1, GAS2, GAS2L1, GAS2L3, GAS7, GATA2, GATA3, GATA4, GATA5, GATA6, GATAD1, GATAD2A, GATAD2B, GATB, GATC, GATD1, GATD3B, GBA1, GBA2,
GBX1, GBX2, GCA, GCAT, GCC1, GCC2, GCDH, GCFC2, GCH1, GCHFR, GCLC, GCLM, GCN1, GCNT1, GCNT2, GCSH, GDAP1, GDAP2, GDE1, GDF5, GDF7, GDF9, GDI1, GDI2, GDNF,
GDPD1, GDPD5, GDPGP1, GEM, GEMIN2, GEMIN4, GEMIN5, GEMIN6, GEMIN7, GEMIN8, GEN1, GET1, GET3, GET4, GFAP, GFER, GFI1, GFI1B, GFM1, GFM2, GFOD1, GFPT1, GFPT2, GFRA1, GFRA2,
GFUS, GGA1, GGA2, GGA3, GGCT, GGCX, GGH, GGNBP2, GGPS1, GGT7, GH1, GHDC, GHITM, GHR, GHRHR, GID4, GID8, GIMAP8, GIN1, GINM1, GINS1, GINS2, GINS3, GINS4, GIPC1,
GIPC2, GIT1, GJA3, GJB2, GJC1, GK, GK5, GKAP1, GLA, GLB1, GLB1L, GLB1L3, GLCCI1, GLCE, GLDC, GLDN, GLE1, GLG1, GLI1, GLI2, GLI3, GLI4, GLIPR1L1, GLIPR2, GLIS2,
GLIS3, GLO1, GLOD4, GLP1R, GLRB, GLRX2, GLRX5, GLS, GLS2, GLT8D1, GLT8D2, GLTP, GLUD1, GLUL, GLYATL1, GLYCTK, GLYR1, GMCL1, GMDS, GMEB1, GMEB2, GMFB, GMFG, GMIP, GMNN,
GMPPA, GMPPB, GMPR, GMPR2, GMPS, GNA11, GNA12, GNA13, GNAI1, GNAI2, GNAI3, GNAL, GNAO1, GNAQ, GNAS, GNAT1, GNAT2, GNAZ, GNB1, GNB1L, GNB2, GNB4, GNB5, GNE, GNG10,
GNG11, GNG2, GNG5, GNG7, GNL1, GNL2, GNL3, GNL3L, GNPAT, GNPDA1, GNPDA2, GNPNAT1, GNPTAB, GNPTG, GNS, GOLGA1, GOLGA2, GOLGA3, GOLGA4, GOLGA8A, GOLGA8B, GOLGB1, GOLIM4, GOLM1, GOLM2,
GOLPH3, GOLT1A, GOLT1B, GON4L, GON7, GOPC, GORAB, GORASP1, GORASP2, GOSR1, GOSR2, GOT1, GOT2, GPAA1, GPALPP1, GPAM, GPANK1, GPAT3, GPAT4, GPATCH1, GPATCH11, GPATCH2, GPATCH2L, GPATCH4, GPATCH8,
GPBP1, GPBP1L1, GPC1, GPC2, GPCPD1, GPD1L, GPD2, GPER1, GPHN, GPHRA, GPHRB, GPI, GPKOW, GPLD1, GPM6A, GPM6B, GPN1, GPN3, GPNMB, GPR107, GPR108, GPR12, GPR137, GPR137C, GPR146,
GPR153, GPR155, GPR156, GPR157, GPR158, GPR160, GPR161, GPR162, GPR17, GPR173, GPR176, GPR180, GPR19, GPR21, GPR37, GPR68, GPRC5A, GPRC5B, GPRIN1, GPS2, GPSM1, GPSM2, GPSM3, GPT2, GPX1,
GPX4, GPX8, GRAMD1A, GRAMD1B, GRAMD1C, GRAMD2B, GRAMD4, GRB10, GRB2, GREB1, GREB1L, GRHL1, GRHPR, GRIA2, GRIA4, GRID1, GRIFIN, GRIK1, GRIK4, GRIN1, GRIN2A, GRIN2C, GRINA, GRIPAP1, GRK1,
GRK2, GRK3, GRK4, GRK5, GRK6, GRM2, GRM8, GRN, GRPEL1, GRPEL2, GRPR, GRSF1, GRWD1, GSAP, GSDME, GSE1, GSK3A, GSK3B, GSKIP, GSN, GSPT1, GSR, GSTA4, GSTCD, GSTK1,
GSTM4, GSTO1, GSTO2, GSTP1, GSTZ1, GSX1, GTF2A1, GTF2A2, GTF2B, GTF2E1, GTF2E2, GTF2F1, GTF2F2, GTF2H1, GTF2H3, GTF2H4, GTF2H5, GTF2I, GTF2IRD1, GTF3A, GTF3C1, GTF3C3, GTF3C4, GTF3C5, GTF3C6,
GTPBP1, GTPBP10, GTPBP2, GTPBP3, GTPBP4, GTPBP6, GTPBP8, GTSE1, GUCD1, GUCY1A2, GUF1, GUK1, GULP1, GUSB, GXYLT1, GYG1, GYPC, GYS1, GZF1, H1-0, H1-10, H1-2, H1-4, H1-5, H2AC11,
H2AC14, H2AC18, H2AC20, H2AC21, H2AC25, H2AC4, H2AC6, H2AC7, H2AX, H2AZ1, H2AZ2, H2BC11, H2BC12, H2BC15, H2BC17, H2BC18, H2BC21, H2BC26, H2BC4, H2BC5, H2BC9, H3-3A, H3C1, H3C15, H4C1,
H6PD, HAAO, HABP4, HACD1, HACD2, HACD3, HACE1, HACL1, HACL2, HADH, HADHA, HADHB, HAGH, HAGHL, HAO2, HAPLN1, HAPSTR1, HARBI1, HARS1, HARS2, HAS3, HASPIN, HAT1, HAUS2, HAUS3,
HAUS4, HAUS5, HAUS6, HAUS7, HAUS8, HAVCR2, HAX1, HBEGF, HBP1, HBQ1, HCFC1, HCFC1R1, HCFC2, HCN3, HCRTR1, HDAC1, HDAC10, HDAC11, HDAC2, HDAC3, HDAC4, HDAC5, HDAC6, HDAC7, HDAC8,
HDDC2, HDDC3, HDGF, HDGFL2, HDGFL3, HDHD2, HDHD3, HDHD5, HDIP1, HDLBP, HDX, HEATR1, HEATR5A, HEATR5B, HEATR6, HEBP2, HECA, HECTD1, HECTD2, HECTD3, HECW1, HECW2, HELB, HELLS, HELQ,
HELZ, HELZ2, HEMK1, HEMK2, HERC1, HERC3, HERC4, HERC5, HERPUD1, HERPUD2, HES1, HES2, HES4, HES6, HESX1, HEXA, HEXB, HEXD, HEXIM1, HEXIM2, HEY1, HEY2, HFM1, HGFAC, HGH1,
HGS, HHAT, HIBADH, HIBCH, HIC1, HID1, HIF1AN, HIGD1A, HIGD2A, HIKESHI, HILPDA, HINFP, HINT1, HINT2, HINT3, HIP1, HIP1R, HIPK1, HIPK2, HIPK3, HIRA, HIRIP3, HIVEP1, HIVEP2, HIVEP3,
HJURP, HK1, HK2, HLA-A, HLA-C, HLA-DMA, HLA-F, HLCS, HLF, HLTF, HLX, HM13, HMBOX1, HMBS, HMCES, HMCN1, HMCN2, HMG20A, HMG20B, HMGA1, HMGA2, HMGB1, HMGB2, HMGB3, HMGCL,
HMGCLL1, HMGCR, HMGCS1, HMGN1, HMGN2, HMGN3, HMGN4, HMGN5, HMGXB3, HMGXB4, HMMR, HMOX1, HMOX2, HMX2, HMX3, HNF4G, HNRNPA0, HNRNPA1, HNRNPA2B1, HNRNPA3, HNRNPAB, HNRNPC, HNRNPD, HNRNPDL, HNRNPF,
HNRNPH1, HNRNPH2, HNRNPH3, HNRNPK, HNRNPL, HNRNPLL, HNRNPR, HNRNPU, HNRNPUL1, HNRNPUL2, HNRNPUL2-BSCL2, HOMER1, HOMER2, HOMEZ, HOOK2, HOOK3, HOXA1, HOXA10, HOXA13, HOXA3, HOXA4, HOXA5, HOXA6, HOXA7, HOXB2,
HOXB5, HOXB8, HOXC10, HOXC4, HOXC5, HOXC9, HOXD10, HOXD11, HOXD12, HOXD13, HOXD8, HP1BP3, HPCA, HPCAL1, HPCAL4, HPDL, HPF1, HPRT1, HPS1, HPS3, HPS4, HPS5, HPS6, HPX, HR,
HRAS, HRH1, HROB, HS1BP3, HS2ST1, HS3ST1, HS3ST2, HS3ST5, HS6ST1, HS6ST3, HSBP1, HSCB, HSD11B1L, HSD11B2, HSD17B11, HSD17B12, HSD17B14, HSD17B4, HSD17B6, HSD17B7, HSD3B7, HSDL1, HSDL2, HSF1, HSF2BP,
HSP90AA1, HSP90AB1, HSP90B1, HSPA12A, HSPA13, HSPA14, HSPA1A, HSPA1B, HSPA1L, HSPA4, HSPA4L, HSPA5, HSPA6, HSPA8, HSPA9, HSPB1, HSPB6, HSPB9, HSPBAP1, HSPBP1, HSPD1, HSPE1, HSPE1-MOB4, HSPG2, HSPH1,
HTATSF1, HTD2, HTR1A, HTR5A, HTR6, HTR7, HTRA1, HTRA2, HTT, HUNK, HUS1, HUWE1, HYAL2, HYAL3, HYCC2, HYKK, HYOU1, HYPK, IARS1, IBA57, IBTK, ICA1, ICA1L, ICAM1, ICAM5,
ICE1, ICE2, ID1, ID2, ID3, ID4, IDE, IDH1, IDH3A, IDH3B, IDH3G, IDI1, IDNK, IDS, IER3IP1, IER5, IER5L, IFFO2, IFI16, IFI27L1, IFI30, IFI35, IFIT2, IFIT3, IFITM2,
IFNAR1, IFNAR2, IFNGR1, IFNGR2, IFRD1, IFRD2, IFT122, IFT140, IFT20, IFT22, IFT25, IFT27, IFT38, IFT46, IFT52, IFT56, IFT70A, IFT70B, IFT74, IFT80, IFT88, IFTAP, IGBP1, IGDCC3, IGDCC4,
IGF1R, IGF2BP1, IGF2BP2, IGF2BP3, IGF2R, IGFBP2, IGFBP3, IGFBP5, IGFBP6, IGFBPL1, IGFL4, IGFLR1, IGHMBP2, IGKV6D-41, IGLV1-47, IGLV1-51, IGLV3-19, IGLV3-21, IGLV3-32, IGLV6-57, IGSF11, IGSF3, IGSF8, IGSF9, IK,
IKBKB, IKBKG, IKZF2, IKZF3, IKZF4, IKZF5, IL12A, IL12B, IL13RA1, IL15RA, IL17D, IL17RA, IL17RB, IL17RD, IL18R1, IL1RAP, IL1RAPL1, IL20, IL20RA, IL23A, IL34, IL4I1, IL4R, IL5, IL5RA,
IL6, IL6R, IL6ST, ILDR2, ILF2, ILF3, ILK, ILKAP, ILRUN, IMMP1L, IMMP2L, IMMT, IMP3, IMP4, IMPA1, IMPA2, IMPACT, IMPDH1, IMPDH2, IMPG1, INAFM1, INCA1, INF2, ING1, ING2,
ING3, ING4, ING5, INHA, INHBA, INHBB, INKA1, INKA2, INMT-MINDY4, INO80, INO80B, INO80B-WBP1, INO80C, INO80E, INPP1, INPP4A, INPP5A, INPP5E, INPP5F, INPP5K, INPPL1, INSIG1, INSIG2, INSL6, INSM1,
INSM2, INSR, INSRR, INSYN1, INSYN2A, INSYN2B, INTS1, INTS10, INTS11, INTS12, INTS13, INTS14, INTS15, INTS2, INTS3, INTS4, INTS5, INTS6, INTS7, INTS8, INTS9, INTU, INVS, IP6K1, IP6K2,
IPO11, IPO13, IPO4, IPO5, IPO7, IPO8, IPO9, IPPK, IQANK1, IQCE, IQCH, IQCM, IQGAP1, IQGAP2, IQGAP3, IQSEC1, IRAK1, IRAK1BP1, IRAK2, IRAK4, IREB2, IRF1, IRF2, IRF2BP1, IRF2BP2,
IRF2BPL, IRF3, IRF4, IRF5, IRF9, IRGQ, IRS1, IRS2, IRX1, IRX2, IRX2-DT, IRX3, IRX5, IRX6, ISCA1, ISCA2, ISG15, ISG20, ISG20L2, ISL2, ISLR2, ISM1, ISM2, ISOC2, IST1,
ISY1, ISYNA1, ITCH, ITFG1, ITFG2, ITGA1, ITGA10, ITGA11, ITGA2, ITGA3, ITGA4, ITGA5, ITGA7, ITGA9, ITGAE, ITGAV, ITGB1, ITGB1BP1, ITGB3, ITGB3BP, ITGB4, ITGB5, ITGB8, ITIH4, ITLN2,
ITM2C, ITPK1, ITPKA, ITPKB, ITPKC, ITPR1, ITPR2, ITPR3, ITPRID2, ITPRIP, ITPRIPL2, ITSN1, ITSN2, IVD, IVNS1ABP, IWS1, IZUMO4, JADE1, JADE2, JADE3, JAG1, JAGN1, JAK1, JAK2, JAK3,
JAKMIP1, JAKMIP2, JAM3, JARID2, JCAD, JDP2, JKAMP, JMJD1C, JMJD4, JMJD6, JMJD8, JOSD1, JOSD2, JPH1, JPT1, JRK, JRKL, JSRP1, JTB, JUN, JUNB, JUND, JUP, KANK1, KANK2,
KANK3, KANK4, KANSL1, KANSL1L, KANSL2, KANSL3, KANTR, KARS1, KAT14, KAT2A, KAT2B, KAT5, KAT6A, KAT6B, KAT7, KAT8, KATNAL1, KATNAL2, KATNB1, KATNBL1, KATNIP, KAZALD1, KAZN, KBTBD11, KBTBD2,
KBTBD3, KBTBD4, KBTBD6, KBTBD7, KBTBD8, KCMF1, KCNA2, KCNAB2, KCNAB3, KCNB1, KCNC1, KCNC4, KCND3, KCNE2, KCNF1, KCNG1, KCNG3, KCNH1, KCNH2, KCNH5, KCNIP1, KCNIP2, KCNIP3, KCNJ10, KCNJ11,
KCNJ2, KCNJ3, KCNJ4, KCNJ5, KCNJ6, KCNK1, KCNK12, KCNK13, KCNK4, KCNK5, KCNK6, KCNMA1, KCNMB4, KCNQ2, KCNQ5, KCNS2, KCNS3, KCNT1, KCP, KCTD1, KCTD10, KCTD11, KCTD12, KCTD13, KCTD14,
KCTD15, KCTD17, KCTD18, KCTD19, KCTD2, KCTD21, KCTD5, KCTD6, KCTD7, KCTD8, KCTD9, KDELR1, KDELR2, KDELR3, KDM1A, KDM1B, KDM2A, KDM2B, KDM3A, KDM3B, KDM4A, KDM4C, KDM4D, KDM5A, KDM5B,
KDM5C, KDM6A, KDM6B, KDM7A, KDM8, KDSR, KEAP1, KGD4, KHDC1, KHDC4, KHDRBS1, KHDRBS3, KHK, KHNYN, KHSRP, KIAA0040, KIAA0232, KIAA0319, KIAA0319L, KIAA0513, KIAA0586, KIAA0753, KIAA0930, KIAA1143, KIAA1191,
KIAA1328, KIAA1549, KIAA1586, KIAA1671, KIAA1958, KICS2, KIDINS220, KIF11, KIF13A, KIF14, KIF15, KIF16B, KIF17, KIF18A, KIF18B, KIF1A, KIF1B, KIF1C, KIF20A, KIF20B, KIF21A, KIF22, KIF23, KIF26A, KIF26B,
KIF27, KIF2A, KIF2C, KIF3A, KIF3C, KIF5A, KIF5C, KIF7, KIF9, KIFBP, KIFC1, KIFC2, KIFC3, KIRREL1, KIRREL3, KITLG, KIZ, KLC1, KLC2, KLC3, KLC4, KLF10, KLF11, KLF13, KLF16,
KLF2, KLF3, KLF4, KLF5, KLF6, KLF7, KLHDC1, KLHDC10, KLHDC2, KLHDC3, KLHDC4, KLHDC8A, KLHDC8B, KLHDC9, KLHL11, KLHL13, KLHL17, KLHL18, KLHL2, KLHL21, KLHL22, KLHL23, KLHL24, KLHL26, KLHL27,
KLHL28, KLHL29, KLHL36, KLHL42, KLHL5, KLHL7, KLHL8, KLLN, KLRC2, KLRG1, KLRK1, KMT2A, KMT2B, KMT2C, KMT2D, KMT2E, KMT5A, KMT5B, KMT5C, KNL1, KNSTRN, KNTC1, KPNA1, KPNA2, KPNA3,
KPNA4, KPNA5, KPNA6, KPNB1, KPTN, KRABD2, KRABD3, KRABD4, KRABD5, KRAS, KRCC1, KREMEN2, KRI1, KRIT1, KRR1, KRT10, KRT10-AS1, KRT7, KRT8, KRTAP5-5, KRTCAP2, KRTDAP, KSR1, KSR2, KTN1,
KXD1, KY, KYAT1, KYAT3, L2HGDH, L3HYPDH, L3MBTL1, L3MBTL3, LACC1, LACTB, LACTB2, LAD1, LAMA3, LAMA4, LAMA5, LAMB1, LAMB2, LAMC1, LAMC3, LAMP1, LAMTOR1, LAMTOR2, LAMTOR3, LAMTOR4, LAMTOR5,
LANCL1, LANCL2, LAP3, LAPTM4A, LAPTM4B, LARGE1, LARP1, LARP1B, LARP4, LARP4B, LARP6, LARP7, LARS1, LAS1L, LASP1, LATS1, LBHD1, LBHD2, LBR, LCA5, LCA5L, LCLAT1, LCMT1, LCMT2, LCN12,
LCN8, LCOR, LCORL, LCP2, LDAF1, LDAH, LDB1, LDB2, LDHA, LDHB, LDHD, LDLRAD3, LDLRAD4, LEF1, LEFTY1, LEKR1, LEMD1, LEMD2, LEMD3, LENG1, LENG8, LEO1, LEPROTL1, LETM1, LETM2,
LETMD1, LFNG, LGALS1, LGALS3, LGALS3BP, LGALS8, LGALSL, LGI2, LGI4, LGMN, LGR4, LGR5, LGR6, LHB, LHFPL2, LHFPL5, LHFPL6, LHPP, LHX1, LHX2, LHX3, LHX4, LHX6, LHX9, LIAS,
LIAT1, LIFR, LIG1, LIG3, LIG4, LIMA1, LIMCH1, LIMD1, LIMD2, LIMK1, LIMK2, LIMS1, LIMS2, LIN37, LIN52, LIN54, LIN7C, LIN9, LINGO1, LINS1, LIPA, LIPG, LIPT1, LIPT2, LITAF,
LITAFD, LIX1, LLGL1, LLGL2, LMAN2, LMBR1, LMBRD1, LMBRD2, LMCD1, LMF1, LMF2, LMNA, LMNB1, LMNB2, LMO1, LMO2, LMO4, LMTK1, LMTK2, LMX1B, LNP1, LNPEP, LNPK, LNX2, LOC100505841,
LOC102723971, LOC102724159, LONP1, LONP2, LONRF1, LONRF3, LOX, LOXHD1, LOXL1, LOXL2, LOXL3, LOXL4, LPAR1, LPAR3, LPAR6, LPCAT1, LPCAT3, LPCAT4, LPGAT1, LPIN1, LPIN2, LPIN3, LPP, LPXN, LRAT,
LRATD2, LRBA, LRCH1, LRCH3, LRCH4, LRFN2, LRFN4, LRIF1, LRIG1, LRIG2, LRIG3, LRP1, LRP10, LRP11, LRP12, LRP2, LRP2BP, LRP3, LRP4, LRP6, LRP8, LRPAP1, LRPPRC, LRR1, LRRC1,
LRRC14, LRRC20, LRRC23, LRRC27, LRRC28, LRRC34, LRRC36, LRRC37A3, LRRC37B, LRRC4, LRRC40, LRRC41, LRRC42, LRRC45, LRRC46, LRRC47, LRRC49, LRRC4C, LRRC56, LRRC57, LRRC58, LRRC59, LRRC61, LRRC71, LRRC74B,
LRRC75A, LRRC75B, LRRC8A, LRRC8B, LRRC8C, LRRC8D, LRRCC1, LRRD1, LRRFIP1, LRRFIP2, LRRK1, LRRK2, LRRN2, LRRTM2, LRRTM3, LRSAM1, LRTOMT, LRWD1, LSAMP, LSG1, LSM1, LSM10, LSM11, LSM12, LSM14A,
LSM14B, LSM2, LSM3, LSM4, LSM5, LSM6, LSM7, LSM8, LSP1, LSR, LSS, LTAP1, LTB4R2, LTBP1, LTBP2, LTBP3, LTBP4, LTBR, LTN1, LTO1, LTV1, LUC7L, LUC7L2, LUC7L3, LURAP1,
LUZP1, LY6E, LY6G5C, LYAR, LYNX1, LYPD6, LYPLA1, LYPLA2, LYPLAL1, LYRM1, LYRM2, LYRM4, LYRM7, LYRM9, LYSET, LYSMD1, LYSMD2, LYSMD3, LYST, LZIC, LZTFL1, LZTR1, LZTS1, LZTS2, LZTS3,
M6PR, MACF1, MACIR, MACO1, MACROD1, MACROH2A1, MAD1L1, MAD2L1, MAD2L1BP, MAD2L2, MADCAM1, MADD, MAEA, MAF, MAF1, MAFA, MAFB, MAFF, MAFG, MAFK, MAGEA12, MAGED1, MAGEH1, MAGI1, MAGI3,
MAGIX, MAGOH, MAGOHB, MAGT1, MAIP1, MAK16, MALSU1, MALT1, MAMDC4, MAML1, MAML2, MAML3, MAMLD1, MAN1A1, MAN1A2, MAN1B1, MAN1C1, MAN2A1, MAN2A2, MAN2B1, MAN2B2, MAN2C1, MANBA, MANBAL, MANEA,
MANEAL, MANF, MANSC1, MAOA, MAOB, MAP1B, MAP1LC3A, MAP1LC3B, MAP1S, MAP2, MAP2K1, MAP2K2, MAP2K3, MAP2K4, MAP2K5, MAP2K6, MAP2K7, MAP3K1, MAP3K10, MAP3K11, MAP3K12, MAP3K13, MAP3K14, MAP3K15, MAP3K2,
MAP3K20, MAP3K21, MAP3K3, MAP3K5, MAP3K6, MAP3K7, MAP3K8, MAP3K9, MAP4, MAP4K1, MAP4K2, MAP4K3, MAP4K4, MAP4K5, MAP6D1, MAP7D1, MAP7D3, MAP9, MAPDA, MAPK1, MAPK10, MAPK11, MAPK12, MAPK14, MAPK15,
MAPK1IP1L, MAPK3, MAPK4, MAPK6, MAPK7, MAPK8, MAPK8IP2, MAPK8IP3, MAPK9, MAPKAPK2, MAPKAPK3, MAPKAPK5, MAPKBP1, MAPRE1, MAPRE2, MAPRE3, MAPT, MARCHF10, MARCHF3, MARCHF4, MARCHF5, MARCHF6, MARCHF7, MARCHF8, MARCHF9,
MARCKS, MARF1, MARK1, MARK2, MARK3, MARK4, MARS1, MARS2, MARVELD1, MASP2, MAST1, MAST2, MAST4, MASTL, MAT2A, MAT2B, MATCAP1, MATCAP2, MATK, MATN1, MATN3, MATN4, MATR3, MAU2, MAVS,
MAX, MAZ, MB, MB21D2, MBD1, MBD2, MBD3, MBD3L1, MBD4, MBD5, MBD6, MBIP, MBLAC1, MBNL1, MBNL2, MBNL3, MBOAT1, MBOAT2, MBOAT7, MBP, MBTD1, MBTPS1, MBTPS2, MC3R, MC5R,
MCAM, MCAT, MCC, MCCC1, MCCC2, MCEE, MCF2L, MCF2L2, MCFD2, MCIDAS, MCL1, MCM10, MCM2, MCM3AP, MCM4, MCM5, MCM7, MCM8, MCM9, MCMBP, MCOLN2, MCOLN3, MCPH1, MCRIP1, MCRIP2,
MCRS1, MCTP1, MCTS1, MCU, MCUB, MDC1, MDFIC, MDGA1, MDH1, MDH1B, MDH2, MDK, MDM2, MDM4, MDN1, MDP1, ME2, MEA1, MEAF6, MEAK7, MECP2, MECR, MED10, MED11, MED12,
MED12L, MED13, MED13L, MED14, MED15, MED16, MED17, MED18, MED19, MED20, MED21, MED22, MED23, MED24, MED25, MED26, MED28, MED29, MED30, MED31, MED4, MED6, MED7, MED9, MEF2A,
MEF2B, MEF2C, MEF2D, MEGF10, MEGF8, MEGF9, MEIG1, MEIS1, MEIS2, MELK, MELTF, MEMO1, MEN1, MEPCE, MERTK, MESD, MESP1, MEST, MET, METAP1, METAP2, METRN, METRNL, METTL1, METTL13,
METTL14, METTL15, METTL16, METTL17, METTL18, METTL21A, METTL23, METTL25, METTL25B, METTL26, METTL27, METTL2A, METTL2B, METTL3, METTL4, METTL5, METTL6, METTL8, METTL9, MEX3A, MEX3B, MEX3C, MEX3D, MFAP3, MFAP3L,
MFF, MFGE8, MFHAS1, MFN1, MFN2, MFSD1, MFSD11, MFSD12, MFSD6, MFSD8, MGA, MGAT1, MGAT2, MGAT4A, MGAT4B, MGAT5, MGAT5B, MGLL, MGME1, MGRN1, MGST1, MGST3, MIA2, MIA3, MIB1,
MIB2, MICAL1, MICAL2, MICAL3, MICALL1, MICB, MICOS10, MICOS10-NBL1, MICOS13, MICU1, MICU2, MICU3, MID1IP1, MIDEAS, MIDN, MIEF1, MIEF2, MIEN1, MIER1, MIER2, MIER3, MIF, MIF4GD, MIGA1, MIGA2,
MIIP, MIMS1, MINAR1, MINDY1, MINDY2, MINDY3, MINK1, MIOS, MIP, MIPEP, MIR1915HG, MIR9-1HG, MIS12, MIS18A, MIS18BP1, MISFA, MISO1, MISP3, MITD1, MIX23, MKKS, MKLN1, MKNK1, MKNK2, MKRN1,
MKRN2, MKRN3, MKS1, MLC1, MLEC, MLF1, MLF2, MLH1, MLH3, MLLT1, MLLT10, MLLT3, MLLT6, MLST8, MLXIP, MLXIPL, MMAB, MMACHC, MMADHC, MMD, MME, MMP11, MMP15, MMP16, MMP17,
MMP24OS, MMP25, MMP28, MMRN1, MMS19, MMS22L, MMUT, MN1, MNAT1, MND1, MNT, MNX1, MOAP1, MOB1A, MOB1B, MOB3A, MOB3B, MOB3C, MOB4, MOCOS, MOCS1, MOCS2, MOCS3, MOGAT1, MOGS,
MOK, MON1A, MON1B, MON2, MORC3, MORF4L1, MORF4L2, MORN1, MORN2, MORN3, MORN5, MOSMO, MOSPD2, MOSPD3, MOV10L1, MPC1, MPC2, MPDU1, MPDZ, MPG, MPHOSPH10, MPHOSPH6, MPHOSPH9, MPI, MPLKIP,
MPND, MPP2, MPP3, MPPE1, MPPED2, MPRIP, MPST, MPV17, MPV17L2, MRAP2, MRAS, MRC2, MRE11, MREG, MRFAP1, MRGBP, MRI1, MRM1, MRM2, MRM3, MRNIP, MRO, MROH1, MROH5, MROH8,
MRPL1, MRPL11, MRPL12, MRPL13, MRPL14, MRPL15, MRPL16, MRPL17, MRPL18, MRPL19, MRPL2, MRPL21, MRPL22, MRPL24, MRPL27, MRPL28, MRPL3, MRPL30, MRPL32, MRPL33, MRPL34, MRPL36, MRPL37, MRPL38, MRPL39,
MRPL4, MRPL40, MRPL42, MRPL43, MRPL44, MRPL46, MRPL47, MRPL48, MRPL49, MRPL51, MRPL52, MRPL53, MRPL54, MRPL55, MRPL57, MRPL58, MRPL9, MRPS10, MRPS11, MRPS12, MRPS14, MRPS15, MRPS16, MRPS17, MRPS18A,
MRPS18B, MRPS18C, MRPS2, MRPS21, MRPS22, MRPS23, MRPS24, MRPS25, MRPS26, MRPS27, MRPS28, MRPS30, MRPS31, MRPS33, MRPS34, MRPS35, MRPS5, MRPS6, MRPS7, MRRF, MRS2, MRTFA, MRTFB, MRTO4, MSANTD2,
MSANTD3, MSANTD4, MSH3, MSH5, MSH6, MSI1, MSI2, MSL1, MSL2, MSL3, MSMO1, MSRA, MSRB1, MST1, MSTO1, MSX1, MT-ATP6, MT-ATP8, MT-CO1, MT-CYB, MT-ND1, MT-ND3, MT-ND4, MT-ND4L, MT-ND6
